Gene list: spliceosomal complex
Species: Homo sapiens
Database: Harmonizome dataset GO Cellular Component Annotations 2015
Description: Any of a series of ribonucleoprotein complexes that contain RNA and small nuclear ribonucleoproteins (snRNPs), and are formed sequentially during the splicing of a messenger RNA primary transcript to excise an intron. (Gene Ontology, GO_0005681)
Link: http://amigo.geneontology.org/amigo/term/GO:0005681
Set type: cellular component

Genes (153):
HNRNPA1L2, GPATCH1, SNRPD1, CRNKL1, SF3A3, RBM17, CCAR2, HNRNPA3, CDC40, RBM28, PRPF18, RBM25, CWC15, WDR83, PDCD7, PRPF19, BUD31, PRPF38B, SNRPD2, SNRNP70, GEMIN2, SRRM2, RBMX, CWC22, SF3B6,
PRPF8, CACTIN, PPIE, PRPF31, SF1, PLRG1, TTF2, AQR, GCFC2, CWC27, SNRPE, SNRPB, API5, SRSF1, DHX16, ZMAT5, SNRPD3, RALY, EFTUD2, U2AF2, PRPF6, HNRNPF, SLU7, LSM8, SNU13,
PPIL3, RBM8A, SNRNP25, LSM7, PHF5A, MAGOH, LGALS3, ZRSR2, PRPF38A, RBMXL1, PRP4K, WBP4, CDC5L, HNRNPR, HNRNPH3, USP39, ZNF326, DQX1, LSM5, SNRPN, PNN, FRG1, LSM3, SF3B2, SYF2,
LSM4, HNRNPH1, PPP1R8, DHX32, DDX23, MTREX, SRSF2, SYNCRIP, DHX38, DDX39B, LSM2, CTNNBL1, PPIH, SNRNP48, MAGOHB, TXNL4A, SF3B5, SRRM1, SNRNP200, AKAP17A, HNRNPA1, PABPC1, PRPF3, SNRPF, SNW1,
UPF1, RNPC3, SNRNP35, ESS2, SNRNP27, RHEB, RBM5, ADAR, SF3A2, SNRPA, ZCCHC8, HNRNPK, XAB2, HNRNPM, PPWD1, IVNS1ABP, HSPA8, SCAF8, SF3B1, PPIL1, SUGP1, DHX15, HNRNPA2B1, BCAS2, SNRNP40,
WAC, RBM22, EIF4A3, ALYREF, YBX1, TXNL4B, DDX41, SF3B4, SREK1, SNRPB2, PRPF4, SMNDC1, SF3A1, SNRPC, SF3B3, DHX35, ZCRB1, LSM6, U2AF1L4, DHX8, SNRPG, SNRPA1, DDX5, HNRNPC, SART1,
HNRNPU, PTBP2, TFIP11
